DUSP9 messenger RNA (DUSP9 mRNA)
Therapeutic Target Database, literature-reported target

Gene: DUSP9
Synonyms: Mitogen-activated protein kinase phosphatase 4 (mRNA); MKP4 (mRNA); MKP-4 (mRNA); MAP kinase phosphatase 4 (mRNA); Dual specificity protein phosphatase 9 (mRNA)
Class: mRNA target
EC number: EC 3.1.3.16
Function: Has a specificity for the ERK family. Inactivates MAP kinases.

Drugs by highest clinical status
Investigative: ISIS 103473; ISIS 103471; ISIS 103489; ISIS 103486
